GO term: deoxynucleoside phosphate kinase activity, ATP as phosphate donor
Species: Rattus norvegicus
Database: Gene Ontology annotations
Description: Catalysis of the reaction: a 2'-deoxyribonucleoside 5'-phosphate + ATP = a 2'-deoxyribonucleoside 5'-diphosphate + ADP.
Identifier: GO:0047507
Parent terms: is a phosphotransferase activity, phosphate group as acceptor; is a nucleobase-containing compound kinase activity
Child terms with annotated genes: dTMP kinase activity (2); dCMP kinase activity (5); dAMP kinase activity (3); dUMP kinase activity (2)
Aspect: molecular function
Evidence codes: IBA biological aspect of ancestor

Genes annotated directly (1):
- Cmpk2 (cytidine/uridine monophosphate kinase 2): enables, IBA

Further genes annotated to more specific terms (7):
- Ak1 (adenylate kinase 1)
- Ak4 (adenylate kinase 4)
- Ak7 (adenylate kinase 7)
- Ak8 (adenylate kinase 8)
- Ak9 (adenylate kinase 9)
- Cmpk1 (cytidine/uridine monophosphate kinase 1)
- Dtymk (deoxythymidylate kinase)
